glucuronidation
Homo sapiens, Harmonizome dataset GeneRIF Biological Term Annotations

Set type: biological term
Association: gene-biological term associations from literature-supported statements describing functions of genes
Measurement: association by literature curation

Genes (18):
- UGT1A6 (UDP glucuronosyltransferase family 1 member A6)
- CYP2A6 (cytochrome P450 family 2 subfamily A member 6)
- SLC22A6 (solute carrier family 22 member 6)
- UGT1A10 (UDP glucuronosyltransferase family 1 member A10)
- UGT1A9 (UDP glucuronosyltransferase family 1 member A9)
- UGT1A1 (UDP glucuronosyltransferase family 1 member A1)
- UGT2B10 (UDP glucuronosyltransferase family 2 member B10)
- UGT2B4 (UDP glucuronosyltransferase family 2 member B4)
- UGT2B15 (UDP glucuronosyltransferase family 2 member B15)
- ABCC4 (ATP binding cassette subfamily C member 4 (PEL blood group))
- AHR (aryl hydrocarbon receptor)
- UGT2A3 (UDP glucuronosyltransferase family 2 member A3)
- UGT1A (UDP glucuronosyltransferase family 1 member A complex locus)
- UGT2B17 (UDP glucuronosyltransferase family 2 member B17)
- NFE2L2 (NFE2 like bZIP transcription factor 2)
- UGT1A4 (UDP glucuronosyltransferase family 1 member A4)
- UGT2B7 (UDP glucuronosyltransferase family 2 member B7)
- GLI1 (GLI family zinc finger 1)
